Gene set: HP_DECREASED_COMPOUND_MUSCLE_ACTION_POTENTIAL_AMPLITUDE
Species: Homo sapiens
Database: MSigDB 2026.2.Hs, Human Phenotype Ontology
Description: Decreased compound muscle action potential amplitude. Reduced level of the compound muscle action potential (CMAP), which is recorded following electrical stimulation of a nerve from surface electrodes overlying a muscle supplied by that nerve. [PMID:15961865]
Exact source: HP:0033383

Members (21):
UQCRC1, BSCL2, RAB7A, SPTAN1, FDXR, PMP2, UBA1, BAG3, UNC13A, KARS1, SIGMAR1, SETX, CADM3, ALS2, VAMP1, EMILIN1, DNAJB6, TBCK, DARS2, COX18, SYT2
